Organism: Homo sapiens
Source: SynGO expert annotations, shown on human orthologs

Genes annotated directly (4):
- TENM1 (teneurin transmembrane protein 1): (Intact tissue, Genetic transformation, RNAi / shRNA, Antibody, Electron Microscopy, Confocal) PMID 22426000
- TENM2 (teneurin transmembrane protein 2): (Intact tissue, Genetic transformation, RNAi / shRNA, Antibody, Electron Microscopy, Confocal) PMID 22426000
- TENM3 (teneurin transmembrane protein 3): (Intact tissue, Genetic transformation, RNAi / shRNA, Antibody, Electron Microscopy, Confocal) PMID 22426000
- TENM4 (teneurin transmembrane protein 4): (Intact tissue, Genetic transformation, RNAi / shRNA, Antibody, Electron Microscopy, Confocal) PMID 22426000

Synaptic term: maintenance of alignment of postsynaptic density and presynaptic active zone
Identifier: GO:0099559
Parent terms: under maintenance of synapse structure
